GO0051059 nf kappab binding
Rattus norvegicus, miEAA, miRWalk GO mature

microRNAs (1):
- rno-miR-1-3p
